Organism: Rattus norvegicus
Source: miEAA, miRWalk GO mature

microRNAs (60):
- rno-let-7a-5p
- rno-let-7b
- rno-let-7b-5p
- rno-let-7c-5p
- rno-let-7d-3p
- rno-let-7d-5p
- rno-let-7e
- rno-let-7e-5p
- rno-let-7f-5p
- rno-let-7i
- rno-let-7i-5p
- rno-miR-1-3p
- rno-miR-100-5p
- rno-miR-122-5p
- rno-miR-124-3p
- rno-miR-125a-3p
- rno-miR-125a-5p
- rno-miR-129-5p
- rno-miR-132-3p
- rno-miR-133a-3p
- rno-miR-133b-3p
- rno-miR-138-5p
- rno-miR-140-3p
- rno-miR-144-3p
- rno-miR-150-5p
- rno-miR-185-5p
- rno-miR-206-3p
- rno-miR-21-5p
- rno-miR-212-3p
- rno-miR-214-3p
- rno-miR-218a-5p
- rno-miR-223-3p
- rno-miR-23b-3p
- rno-miR-24-3p
- rno-miR-290
- rno-miR-292-5p
- rno-miR-298-5p
- rno-miR-29a-3p
- rno-miR-29b-3p
- rno-miR-29c-3p
- rno-miR-30a-3p
- rno-miR-30a-5p
- rno-miR-320-3p
- rno-miR-328a-3p
- rno-miR-335
- rno-miR-338-3p
- rno-miR-342-3p
- rno-miR-342-5p
- rno-miR-34a-5p
- rno-miR-378a-3p
- rno-miR-382-5p
- rno-miR-383-5p
- rno-miR-409a-3p
- rno-miR-455-5p
- rno-miR-494-3p
- rno-miR-497-5p
- rno-miR-499-5p
- rno-miR-92a-3p
- rno-miR-99a-5p
- rno-miR-99b-5p

microRNA set: GO0005886 plasma membrane
